Organism: Homo sapiens
Source: miEAA, GO Annotations indirect mature

microRNAs (3):
hsa-miR-155-5p hsa-miR-335-5p hsa-miR-7-5p

microRNA set: short-chain fatty acid metabolic process (GO:0046459)
